Organism: Caenorhabditis elegans
Source: Gene Ontology annotations
Aspect: molecular function
Evidence codes: IEA electronic annotation

Genes annotated directly: enables, IEA (5):
- apy-1 (Apyrase apy-1)
- mig-23 (Nucleoside-diphosphatase mig-23)
- ndx-1 (Putative nudix hydrolase 1)
- uda-1 (Nucleoside-diphosphatase uda-1)
- ZK563.7 (Apyrase)

Further genes annotated to more specific terms (1):
ntp-1

GO term: nucleoside diphosphate phosphatase activity
Catalysis of the reaction: a nucleoside diphosphate + H2O = a nucleoside monophosphate + phosphate.
Identifier: GO:0017110
Synonyms: nucleoside diphosphatase activity; nucleoside-diphosphatase activity
Parent terms: is a pyrophosphatase activity
Child terms with annotated genes: GDP phosphatase activity (5); ADP phosphatase activity (1); 8-oxo-dGDP phosphatase activity (1); 8-oxo-GDP phosphatase activity (1); UDP phosphatase activity (5)
